Organism: Drosophila melanogaster
Source: Gene Ontology annotations
Aspect: cellular component
Evidence codes: IBA biological aspect of ancestor; ISS sequence or structural similarity

Genes annotated directly (2):
- CG18528 (uncharacterized protein): part of, ISS
- CG4610 (uncharacterized protein): part of, ISS; IBA

GO term: GTPBP3-MTO1 complex
A protein complex consisting of GTP binding protein 3 (GTPBP3) and mitochondrial tRNA translation optimization 1 (MTO1). The complex catalyzes the formation of 5-taurinomethyluridine at wobble position U34 of mitochondrial tRNAs.
Identifier: GO:7770010
Synonyms: 5-taurinomethyluridine-tRNA synthase
Parent terms: is a transferase complex
